Disease: X-linked spermatogenic failure 2
Species: Xenopus laevis
Database: Alliance of Genome Resources disease annotations
Description: A spermatogenic failure that is characterized by meiotic arrest of spermatocytes and mixed testicular atrophy that has material basis in X-linked inheritance of mutation in the TEX11 gene on chromosome Xq13.
Identifier: DOID:0070185
Synonyms: male infertility from defect in meiosis; SPGFX2; TEX11-RELATED CONDITION
Parent terms: is a X-linked recessive disease; is a spermatogenic failure; is a azoospermia
Evidence codes: IEA electronic annotation

Associated genes (1):
- tex11.L (testis expressed 11 L homeolog): implicated via orthology, IEA based on TEX11 (Hsa)
